Gene list: PMC6547541-13059 2019 1713 MOESM2 ESM.xlsx-Deg DN-Unnamed 21
Species: Homo sapiens
Database: Enrichr library Rummagene signatures
Study: PMC6547541
Set type: gene sets mined from supplementary tables of open-access papers
Resource: https://rummagene.com/

Labelled down (56):
SMARCD1 MYBL2 SAMHD1 NUP85 TRIB1 SALL2 PSMD3 KLF6 TET3 PRDM16 MYBBP1A PINK1 HIF1A SHC1 ZBTB16 RPS2 SMARCD2 RBPJ PIM1 POLR2H HES6 RPL39 HSF1 HNRNPUL1 ZBTB7A
PLA2G10 HCFC1 MAPK6 ETV6 PIWIL2 UBXN2A INPPL1 RBM39 JUN ZNF598 NOS1 RPLP0P6 TARBP2 MAP3K5 RFX5 PLA2G1B TOB2 INHA RPLP0 OTX1 WDR77 ZFHX3 HMG20B ZMIZ2 PPRC1
SIRT6 SLC9A1 RAF1 NFKBIB MRTFA IRF7
